Organism: Homo sapiens
Source: Harmonizome dataset WikiPathways Pathways 2024
Set type: pathway
Association: protein-pathway associations from curated pathways
Measurement: association by literature curation

Genes (21):
- ACY1 (aminoacylase 1)
- ALDH18A1 (aldehyde dehydrogenase 18 family member A1)
- ARG1 (arginase 1)
- ARG2 (arginase 2)
- ASL (argininosuccinate lyase)
- ASS1 (argininosuccinate synthase 1)
- CKB (creatine kinase B)
- CKM (creatine kinase, M-type)
- CPS1 (carbamoyl-phosphate synthase 1)
- GAMT (guanidinoacetate N-methyltransferase)
- GATM (glycine amidinotransferase)
- GLUD1 (glutamate dehydrogenase 1)
- NAGS (N-acetylglutamate synthase)
- OAT (ornithine aminotransferase)
- ODC1 (ornithine decarboxylase 1)
- OTC (ornithine transcarbamylase)
- PYCR1 (pyrroline-5-carboxylate reductase 1)
- PYCR3 (pyrroline-5-carboxylate reductase 3)
- SARDH (sarcosine dehydrogenase)
- SMS (spermine synthase)
- SRM (spermidine synthase)

Gene set: Urea cycle and metabolism of amino groups
Link: https://www.wikipathways.org/pathways/WP497.html
